Organism: Xenopus tropicalis
Source: Gene Ontology annotations
Aspect: biological process
Evidence codes: IEA electronic annotation; ISS sequence or structural similarity

Genes annotated directly (4):
- axl (AXL receptor tyrosine kinase): acts upstream of or within, IEA
- lgr4 (leucine-rich repeat containing G protein-coupled receptor 4): acts upstream of or within, ISS
- n4bp1 (nedd4 binding protein 1): acts upstream of or within, ISS
- ppp1r11 (protein phosphatase 1 regulatory inhibitor subunit 11): acts upstream of or within, ISS

Further genes annotated to more specific terms (9):
lgals9b, gpatch3, gltpd2, lgals9c, macir, LOC105945375, lgals9, sars1, cptp

GO term: negative regulation of cytokine production
Any process that stops, prevents, or reduces the rate of production of a cytokine.
Identifier: GO:0001818
Synonyms: down regulation of cytokine biosynthetic process; down regulation of cytokine production; down-regulation of cytokine biosynthetic process; down-regulation of cytokine production; downregulation of cytokine biosynthetic process; downregulation of cytokine production
Parent terms: is a regulation of cytokine production; is a negative regulation of gene expression; is a negative regulation of multicellular organismal process
Regulates: negatively regulates cytokine production
Child terms with annotated genes: negative regulation of type I interferon production (1); negative regulation of type II interferon production (4); negative regulation of interleukin-1 production (2); negative regulation of cytokine production involved in inflammatory response (1); negative regulation of vascular endothelial growth factor production (1)
